Organism: Homo sapiens
Source: miEAA, NPInter mature

microRNAs (3):
hsa-miR-219a-2-3p, hsa-miR-489-3p, hsa-miR-542-3p

microRNA set: TLN2
